Organism: Homo sapiens
Source: DisGeNET, all sources
Class: Disease or Syndrome

Score below 0.1, mostly text-mined (8):
- ADM (adrenomedullin)
- HOXA13 (homeobox A13)
- REN (renin)
- CCL2 (C-C motif chemokine ligand 2)
- VEGFA (vascular endothelial growth factor A)
- TSHZ1 (teashirt zinc finger homeobox 1)
- RAMP2 (receptor activity modifying protein 2)
- FAM3A (FAM3 metabolism regulating signaling molecule A)

Disease: Chronic cerebral ischemia
UMLS: C0265116
